Organism: Rattus norvegicus
Source: Alliance of Genome Resources disease annotations
Evidence codes: IEA electronic annotation

Associated genes (1):
- Mrps22 (mitochondrial ribosomal protein S22): implicated via orthology, IEA based on MRPS22 (Hsa)

Disease: ovarian dysgenesis 7
A 46 XX gonadal dysgenesis that has material basis in homozygous mutation in the MRPS22 gene on chromosome 3q23.
Identifier: DOID:0080499
Synonyms: ODG7
Parent terms: is a autosomal recessive disease; is a 46 XX gonadal dysgenesis
